Organism: Caenorhabditis elegans
Source: Alliance of Genome Resources disease annotations
Evidence codes: IEA electronic annotation

Associated genes (2):
- snx-14 (Sorting nexin-12): implicated via orthology, IEA based on SNX14 (Hsa)
- snx-13 (PX domain-containing protein;PXA domain-containing protein;Sorting nexin-13): implicated via orthology, IEA based on MDM1 (Sce)

Disease: autosomal recessive spinocerebellar ataxia 20
An autosomal recessive cerebellar ataxia that is characterized by severely delayed psychomotor development with poor or absent speech, wide-based or absent gait, coarse facies, and cerebellar atrophy and that has material basis in homozygous mutation in the SNX14 gene on chromosome 6q14.
Identifier: DOID:0080066
Synonyms: SCAR20
Parent terms: is a autosomal recessive cerebellar ataxia
